# NEURODEGENERATIVE DISEASE

Organism: Homo sapiens
Source: Enrichr library Jensen DISEASES Experimental 2025
Set type: genes associated with a disease
Resource: http://diseases.jensenlab.org/

Genes (97):
- IQCF5 (IQ motif containing F5)
- CR1 (complement C3b/C4b receptor 1 (Knops blood group))
- SLC46A1 (solute carrier family 46 member 1)
- PCBP4 (poly(rC) binding protein 4)
- OPCML (opioid binding protein/cell adhesion molecule like)
- IQCF3 (IQ motif containing F3)
- ADAM10 (ADAM metallopeptidase domain 10)
- ABHD14B (abhydrolase domain containing 14B)
- SLC13A2 (solute carrier family 13 member 2)
- ITGA9 (integrin subunit alpha 9)
- ECHDC3 (enoyl-CoA hydratase domain containing 3)
- MPO (myeloperoxidase)
- TREML1 (triggering receptor expressed on myeloid cells like 1)
- APOC4 (apolipoprotein C4)
- TSPO2 (translocator protein 2)
- KCNH6 (potassium voltage-gated channel subfamily H member 6)
- BIN1 (bridging integrator 1)
- CLU (clusterin)
- MOBP (myelin associated oligodendrocyte basic protein)
- VPS35L (VPS35 endosomal protein sorting factor like)
- PARP3 (poly(ADP-ribose) polymerase family member 3)
- ITIH2 (inter-alpha-trypsin inhibitor heavy chain 2)
- CYYR1 (cysteine and tyrosine rich 1)
- CAMTA1 (calmodulin binding transcription activator 1)
- CLPTM1 (CLPTM1 regulator of GABA type A receptor forward trafficking)
- TANC2 (tetratricopeptide repeat, ankyrin repeat and coiled-coil containing 2)
- C9orf72 (C9orf72-SMCR8 complex subunit)
- ADAMTS1 (ADAM metallopeptidase with thrombospondin type 1 motif 1)
- PHOSPHO1 (phosphoethanolamine/phosphocholine phosphatase 1)
- SLC25A38 (solute carrier family 25 member 38)
- OARD1 (O-acyl-ADP-ribose deacylase 1)
- IFT20 (intraflagellar transport 20)
- KIN (Kin17 DNA and RNA binding protein)
- CYB561 (cytochrome b561)
- TNFAIP1 (TNF alpha induced protein 1)
- TMEM97 (transmembrane protein 97)
- UNC13A (unc-13 homolog A)
- RRP9 (ribosomal RNA processing 9, U3 small nucleolar RNA binding protein)
- ZNF652 (zinc finger protein 652)
- TAF3 (TATA-box binding protein associated factor 3)
- SEBOX (SEBOX homeobox)
- KIF11 (kinesin family member 11)
- RAN (RAN, member RAS oncogene family)
- NIBAN3 (niban apoptosis regulator 3)
- GNGT2 (G protein subunit gamma transducin 2)
- ADGRD1 (adhesion G protein-coupled receptor D1)
- B4GALNT2 (beta-1,4-N-acetyl-galactosaminyltransferase 2 (SID blood group))
- TREML2 (triggering receptor expressed on myeloid cells like 2)
- IQCF2 (IQ motif containing F2)
- IQCF1 (IQ motif containing F1)
- SARM1 (sterile alpha and TIR motif containing 1)
- VMA12 (vacuolar ATPase assembly factor VMA12)
- NECTIN2 (nectin cell adhesion molecule 2)
- TSPOAP1 (TSPO associated protein 1)
- RPSA (ribosomal protein SA)
- ABHD14A (abhydrolase domain containing 14A)
- COLGALT1 (collagen beta(1-O)galactosyltransferase 1)
- APOC2 (apolipoprotein C2)
- APOE (apolipoprotein E)
- IQCK (IQ motif containing K)
- VTN (vitronectin)
- CR2 (complement C3d receptor 2)
- TREML4 (triggering receptor expressed on myeloid cells like 4)
- TREM2 (triggering receptor expressed on myeloid cells 2)
- POLDIP2 (DNA polymerase delta interacting protein 2)
- MINDY2 (MINDY lysine 48 deubiquitinase 2)
- HSF5 (heat shock transcription factor 5)
- MAP1S (microtubule associated protein 1S)
- UNC5CL (unc-5 family C-terminal like)
- USP6NL (USP6 N-terminal like)
- GPR62 (G protein-coupled receptor 62)
- GPRC5B (G protein-coupled receptor class C group 5 member B)
- PLCG2 (phospholipase C gamma 2)
- APOC1 (apolipoprotein C1)
- SDR42E1 (short chain dehydrogenase/reductase family 42E, member 1)
- NLK (nemo like kinase)
- RELB (RELB proto-oncogene, NF-kB subunit)
- CMIP (c-Maf inducing protein)
- ATP5F1C (ATP synthase F1 subunit gamma)
- MAF (MAF bZIP transcription factor)
- EPHX2 (epoxide hydrolase 2)
- RNF43 (ring finger protein 43)
- BCAM (basal cell adhesion molecule (Lutheran blood group))
- TOMM40 (translocase of outer mitochondrial membrane 40)
- ABI3 (ABI family member 3)
- MOB3B (MOB kinase activator 3B)
- DCAF7 (DDB1 and CUL4 associated factor 7)
- SUPT4H1 (SPT4 homolog, DSIF elongation factor subunit)
- CR1L (complement C3b/C4b receptor 1 like)
- IDE (insulin degrading enzyme)
- ACE (angiotensin I converting enzyme)
- APOBEC2 (apolipoprotein B mRNA editing enzyme catalytic subunit 2)
- LPO (lactoperoxidase)
- SCARA3 (scavenger receptor class A member 3)
- IFNK (interferon kappa)
- KNOP1 (lysine rich nucleolar protein 1)
- NFYA (nuclear transcription factor Y subunit alpha)
